ABprppapa
Caenorhabditis elegans, WormBase anatomy annotations

embryonic cell

Identifier: WBbt:0006092
Parent terms: is a embryonic cell

Genes expressed here (7):
- cnd-1 (Neurogenic differentiation factor 1): WBPaper00040986; WBPaper00004409; WBPaper00031983
- egl-18 (Putative transcription factor egl-18): WBPaper00004833
- elt-6 (Transcription factor elt-6): WBPaper00040986; WBPaper00004833
- hcp-3 (Histone H3-like centromeric protein hcp-3): uncertain, WBPaper00005281
- hlh-2 (Helix-loop-helix protein hlh-2): WBPaper00002826
- nhr-2 (Nuclear hormone receptor family member nhr-2): uncertain, WBPaper00002779
- ten-1 (EGF-like domain-containing protein;Teneurin-1;Tox-GHH domain-containing protein): WBPaper00025239

Genes expressed here: WBPaper00040986 (21):
- madf-10 (MADF domain-containing protein)
- hlh-3 (Helix-loop-helix protein 3)
- cep-1 (Transcription factor cep-1)
- cdc-5L (Cell division cycle 5-like protein)
- C25D7.10 (TPT domain-containing protein)
- ceh-36 (Homeobox protein ceh-36)
- nfyb-1 (Nuclear transcription factor Y subunit nfyb-1)
- swsn-7 (ARID domain-containing protein;SWI/SNF chromatin remodeling complex subunit swsn-7)
- dhhc-10 (Palmitoyltransferase)
- ceh-21 (Homeobox protein ceh-21)
- lin-26 (Transcription factor lin-26)
- eef-1A.1 (Elongation factor 1-alpha)
- myrf-2 (Myelin regulatory factor homolog 2, N-terminal)
- sup-37 (C2H2-type domain-containing protein)
- egl-27 (Egg-laying defective protein 27;GATA-type domain-containing protein)
- eor-1 (C2H2-type domain-containing protein;Zinc finger protein)
- zip-8 (bZIP transcription factor 8)
- moe-3 (CCCH-type zinc finger protein moe-3)
- die-1 (C2H2-type domain-containing protein)
- ceh-41 (Homeobox domain-containing protein)
- lin-1 (ETS domain-containing protein)
